Organism: Homo sapiens
Source: DSigDB
Evidence: PubChem bioassay activity

Targets (6):
- AR (androgen receptor): Potency 27.6396 uM
- HSPB1 (heat shock protein family B (small) member 1): Ratio Potency (uM) 16.6049 uM
- CYP19A1 (cytochrome P450 family 19 subfamily A member 1): Potency 15.5429 uM
- PPARD (peroxisome proliferator activated receptor delta): Ratio Potency (uM) 20.507 uM
- VDR (vitamin D receptor): Potency 13.9713 uM
- PTGER2 (prostaglandin E receptor 2)

Compound: Santowhite
